Organism: Drosophila melanogaster
Source: TFLink, small- and large-scale evidence

Targets (17):
Kif3C, Alg3, l(2)not2, RpS5a, l(1)G0320, RpS28b, erm, pnr, Spn-RA, CG11076, CG32017, RpS3A, Sur-8, Spn, ATPsynbeta, fray, Chchd2

Transcription factor: E(spl)mdelta-HLH (Enhancer of split mdelta, helix-loop-helix)
